microRNA set: Chromosome 13
Species: Gallus gallus
Database: miEAA, miRBase Chromosomes precursor

microRNAs (17):
gga-mir-103-1 gga-mir-12223 gga-mir-143 gga-mir-145 gga-mir-146a gga-mir-1576 gga-mir-1609 gga-mir-1702 gga-mir-1778 gga-mir-218-2 gga-mir-3523 gga-mir-458a gga-mir-458b gga-mir-6569 gga-mir-6588 gga-mir-6652 gga-mir-7460
